NMT1 (Homo sapiens): relations recorded in curated interaction databases

NMT1 interacts with ABCF1 (BioGRID) [PMID 22863883]; ABLIM1 (IntAct/BioGRID) [PMID 26186194, 28514442, 33961781]; ACBD6 (IntAct/BioGRID) [PMID 26621918, 32296183, 33961781]; ACSL4 (BioGRID) [PMID 26344197]; AGR2 (BioGRID) [PMID 30575818]; AHI1 (IntAct/BioGRID) [PMID 26638075]; AIFM3 (IntAct/BioGRID) [PMID 28514442, 33961781]; AIMP2 (BioGRID) [PMID 35831314]; ANGPTL4 (IntAct/BioGRID) [PMID 28514442, 33961781]; ANGPTL7 (IntAct/BioGRID) [PMID 28514442, 33961781]; ANXA13 (BioGRID/HPRD) [PMID 1530946, 33961781]; ARHGAP24 (BioGRID) [PMID 36168627]; ARIH1 (BioGRID) [PMID 27565346]; ARL5A (HPRD) [PMID 12414990]; BAG4 (IntAct/BioGRID) [PMID 28514442]; BAP1 (BioGRID) [PMID 35446349]; BICD2 (BioGRID) [PMID 28718761]; BRD7 (BioGRID) [PMID 30940648]; CABP1 (BioGRID) [PMID 10625670]; CABP2 (BioGRID/HPRD) [PMID 10625670]; CAPN1 (BioGRID) [PMID 16530191]; CAPN2 (IntAct/HPRD) [PMID 16530191]; CASP3 (IntAct) [PMID 23150525]; CASP8 (IntAct) [PMID 23150525]; CCNF (BioGRID) [PMID 36114006].
NMT1 interacts with CD274 (BioGRID) [PMID 32941674]; CDCA3 (BioGRID) [PMID 26186194]; CEP19 (IntAct/BioGRID) [PMID 26638075]; CEP89 (IntAct/BioGRID) [PMID 26638075]; CHURC1 (BioGRID) [PMID 33961781]; CIMAP1D (IntAct/BioGRID) [PMID 26186194, 28514442, 33961781]; CSNK2A1 (IntAct/BioGRID) [PMID 22113938]; CTBP1 (BioGRID) [PMID 36688959]; CYS1 (BioGRID) [PMID 33961781]; DCTN1 (IntAct/BioGRID) [PMID 26638075]; DDRGK1 (BioGRID) [PMID 32807901]; DDX1 (BioGRID) [PMID 22863883]; DEFB1 (IntAct/BioGRID) [PMID 28514442]; DHX9 (BioGRID) [PMID 22863883]; DIMT1 (BioGRID) [PMID 22863883]; DNAJC13 (IntAct/BioGRID) [PMID 27173435]; DTNA (BioGRID) [PMID 26186194]; DYNC1LI2 (BioGRID) [PMID 22863883]; EDC4 (BioGRID) [PMID 22863883]; EDRF1 (IntAct/BioGRID) [PMID 27173435]; EFTUD2 (BioGRID) [PMID 28515276]; EID3 (BioGRID) [PMID 26186194]; EIF2B2 (BioGRID) [PMID 22863883]; EIF2B3 (BioGRID) [PMID 22863883]; ESR1 (IntAct/BioGRID) [PMID 31527615].
NMT1 interacts with EZR (IntAct/BioGRID) [PMID 29568061]; FBF1 (IntAct/BioGRID) [PMID 26638075]; FBL (BioGRID) [PMID 34079125]; FBXO17 (IntAct/BioGRID) [PMID 26186194, 28514442, 33961781]; FBXW7 (BioGRID) [PMID 25720964, 33658012]; FKBP3 (BioGRID) [PMID 22863883]; FKBP5 (BioGRID) [PMID 35271311]; FLII (BioGRID) [PMID 22863883]; FYB2 (IntAct/BioGRID) [PMID 27173435]; FYN (BioGRID/HPRD) [PMID 11423543, 11594778]; GNAZ (HPRD) [PMID 2153964]; GPRC5C (IntAct/BioGRID) [PMID 28514442, 33961781]; H1-4 (BioGRID) [PMID 35831314]; HDLBP (BioGRID) [PMID 36244648]; HNRNPM (BioGRID) [PMID 22863883]; HNRNPU (BioGRID) [PMID 22863883]; HPCA (BioGRID/HPRD) [PMID 8360179, 33961781]; HSPA8 (BioGRID) [PMID 32687490]; IARS1 (BioGRID) [PMID 22863883]; IGF2BP3 (BioGRID) [PMID 22863883]; ILF2 (BioGRID) [PMID 22863883]; IRF2BP1 (IntAct/BioGRID) [PMID 27173435]; JUN (IntAct) [PMID 25609649]; KCNJ2 (IntAct) [PMID 32541000]; KIF14 (BioGRID) [PMID 31586073].
NMT1 interacts with KRT18 (BioGRID) [PMID 35831314]; LRATD1 (BioGRID) [PMID 33961781]; LRATD2 (BioGRID) [PMID 26186194, 33961781]; LRRK2 (IntAct) [PMID 31046837]; LYN (BioGRID/HPRD) [PMID 11594778]; MAP2 (BioGRID) [PMID 22863883]; MAPT (IntAct/BioGRID) [PMID 26269332]; MARCKS (BIND/BioGRID/HPRD) [PMID 10734119, 30942445, 34079125]; MARCKSL1 (IntAct/BioGRID) [PMID 28514442, 33961781]; MARS1 (BioGRID) [PMID 26344197]; MBP (BioGRID) [PMID 33961781]; MCM2 (BioGRID) [PMID 25963833]; MEAK7 (IntAct/BioGRID) [PMID 28514442, 33961781]; MGRN1 (BioGRID) [PMID 33961781]; MGST3 (IntAct/BioGRID) [PMID 28514442, 33961781]; MLF1 (IntAct/BioGRID) [PMID 27173435]; MRE11 (BioGRID) [PMID 22863883]; NAA40 (BioGRID) [PMID 33916271]; NAB2 (BioGRID) [PMID 35831314]; NCS1 (IntAct/BioGRID) [PMID 28514442, 33961781]; NELFB (BioGRID) [PMID 22863883]; NOP56 (IntAct/BioGRID) [PMID 26496610]; NOS3 (HPRD) [PMID 7512951]; NTRK1 (BioGRID) [PMID 25921289]; NXF1 (BioGRID) [PMID 22658674].
NMT1 interacts with PA2G4 (BioGRID) [PMID 22863883]; PAK4 (IntAct) [PMID 29100370]; PDCD6 (BioGRID) [PMID 22863883]; PLCXD1 (BioGRID) [PMID 26186194]; POLR1C (BioGRID) [PMID 22863883]; PRKACA (BIND) [PMID 10734119]; PRPS2 (BioGRID) [PMID 33961781]; PSPC1 (BioGRID) [PMID 35271311]; PUS1 (BioGRID) [PMID 35831314]; QARS1 (BioGRID) [PMID 22863883]; RAF1 (BioGRID) [PMID 36244648]; RFC4 (BioGRID) [PMID 22863883]; RFTN2 (IntAct/BioGRID) [PMID 28514442]; RHOA (BioGRID) [PMID 31871319]; RIGI (BioGRID) [PMID 32513696]; RP2 (BioGRID) [PMID 26186194, 33961781]; RPL19 (BioGRID) [PMID 22863883]; RPL23A (BioGRID) [PMID 22863883]; RPL31 (BioGRID) [PMID 34079125]; RPL38 (BioGRID) [PMID 22863883]; RPS16 (BioGRID) [PMID 35271311]; RTCB (BioGRID) [PMID 22863883]; RTRAF (BioGRID) [PMID 22863883]; SCLT1 (IntAct/BioGRID) [PMID 26638075]; SEPTIN7 (BioGRID) [PMID 35831314].
NMT1 interacts with SERBP1 (BioGRID) [PMID 28695742]; SOCS6 (BioGRID) [PMID 28883622]; SPSB4 (BioGRID) [PMID 33961781]; SRC (HPRD) [PMID 3917576]; STAU1 (BioGRID) [PMID 36232890]; STIL (IntAct/BioGRID) [PMID 26638075]; SULT2B1 (BioGRID) [PMID 35831314]; TAF6 (BioGRID) [PMID 35831314]; TBCE (IntAct/BioGRID) [PMID 27173435]; TGFB1 (IntAct/BioGRID) [PMID 26186194, 28514442, 33961781]; TOP3B (BioGRID) [PMID 34709727]; TP53 (IntAct/BioGRID/HPRD) [PMID 16530191]; TPR (BioGRID) [PMID 35831314]; TRIM67 (BioGRID) [PMID 36215168]; TRMT61A (BioGRID) [PMID 35831314]; TUSC2 (BioGRID) [PMID 33961781]; UBR5 (BioGRID) [PMID 31365120]; UBTD1 (BioGRID) [PMID 33961781]; USP14 (BioGRID) [PMID 30425250]; VCP (BioGRID) [PMID 29540532]; VIM (IntAct/BioGRID) [PMID 26496610]; VIRMA (BioGRID) [PMID 29507755]; WDR5 (BioGRID) [PMID 33022573]; YBX1 (BioGRID) [PMID 22863883]; YBX3 (BioGRID) [PMID 22863883].
NMT1 interacts with ZC3H18 (BioGRID) [PMID 29298432]; ZNRF1 (BioGRID) [PMID 26186194]; ZRANB1 (BioGRID) [PMID 35944360].